Organism: Homo sapiens
Source: miEAA, NPInter mature

microRNAs (27):
- hsa-miR-320c
- hsa-miR-26b-3p
- hsa-miR-518b
- hsa-miR-520d-3p
- hsa-miR-518a-3p
- hsa-miR-518d-3p
- hsa-miR-520g-3p
- hsa-miR-320a-3p
- hsa-miR-1226-3p
- hsa-miR-3123
- hsa-miR-4311
- hsa-miR-520h
- hsa-miR-518c-3p
- hsa-miR-520c-3p
- hsa-miR-320b
- hsa-miR-520b-3p
- hsa-miR-526b-3p
- hsa-miR-320d
- hsa-miR-34b-3p
- hsa-miR-93-3p
- hsa-miR-518e-3p
- hsa-miR-450b-3p
- hsa-miR-518f-3p
- hsa-miR-192-3p
- hsa-miR-520e-3p
- hsa-miR-520a-3p
- hsa-miR-519d-3p

microRNA set: NDRG3
